Organism: Homo sapiens
Source: MSigDB 2026.2.Hs, GO molecular function

Members (90):
GDPD3, PLD1, F2RL2, PLCXD1, PDE9A, PDE1B, CNP, PLCE1, PDE6B, PDE1A, PDE7B, PDE6C, SMPD1, SMPD2, PLCG1, GDPD4, PDE2A, CCR1, PDE11A, CCR5, GDPD1, PHOSPHO1, SMPD4, ENPP3, PDIA3,
FICD, PLCB3, PDE3A, ADPRM, GDPD2, CCL5, PDE8B, PLCXD2, ENPP2, PLCH1, PLCD1, GPCPD1, SGMS1, EDNRA, ENPP6, SMPD3, CHRM1, MPPED1, PDE8A, NOTUM, SMPDL3B, TDP2, SGMS2, APEX1, ENPP1,
PLCB1, PDE6G, GPLD1, MPPED2, PLCB4, PDE3B, PDE1C, PDE7A, SMPDL3A, PDE10A, NAPEPLD, PLCL1, GDPD5, PDE6A, PLCL2, PLCD4, PLCH2, GDE1, CHRM3, PDE4B, PDE4A, PLCXD3, PDE6H, APEX2, ENPP7,
PLCG2, PDE4D, BDKRB2, PLCB2, PLCZ1, FAN1, PLD6, TDP1, PDE4C, PRUNE1, CHRM5, PLCD3, PDE5A, PLD2, MPPE1

Gene set: GOMF_PHOSPHORIC_DIESTER_HYDROLASE_ACTIVITY
phosphoric diester hydrolase activity
Exact source: GO:0008081
